Organism: Xenopus laevis
Source: Gene Ontology annotations
Aspect: molecular function
Evidence codes: IEA electronic annotation

Genes annotated directly: enables, IEA (4):
- nubp1.L (nucleotide binding protein 1 L homeolog)
- nubp2.L (nucleotide binding protein 2 L homeolog)
- nubp1.S (nucleotide binding protein 1 S homeolog)
- nubpl.L (nucleotide binding protein-like L homeolog)

GO term: ATP-dependent FeS chaperone activity
Binding to and delivering metal ions to a target protein, driven by ATP hydrolysis.
Identifier: GO:0140663
Synonyms: ATP-dependent FeS carrier activity
Parent terms: is a metallochaperone activity; is a ATP-dependent activity
